Organism: Mus musculus
Source: Alliance of Genome Resources disease annotations
Evidence codes: IEA electronic annotation

Associated genes (1):
- Scn4a (sodium channel, voltage-gated, type IV, alpha): implicated via orthology, IEA based on SCN4A (Hsa)

Disease: congenital myopathy 22B
A congenital myopathy that is characterized by in utero onset of severe muscle weakness manifest as fetal akinesia and that has material basis in homozygous or compound heterozygous mutation in the SCN4A gene on chromosome 17q23.
Identifier: DOID:0081355
Synonyms: CMYO22B; CMYP22B; congenital myopathy 22B, severe fetal
Parent terms: is a autosomal recessive disease; is a congenital myopathy
